Set: sarcoma
Species: Homo sapiens
Database: Enrichr library OMIM Expanded
Set type: genes associated with a disease
Resource: http://www.omim.org/downloads

Genes (84):
LHCGR PPARA HSP90AA1 IGF1R CDK1 IL6 AIP SSX2 PTK2 JAK1 CREB1 IQGAP1 OPRD1 AXIN2 HMGA2 POU2F1 MEN1 CTNNB1 DRD1 HDAC2 NR2F1 SSX4 ADCY5 TSHB STAT3
JAK2 AHR CTBP1 CEBPA CCND1 KPNA2 DRD2 PTPN13 EWSR1 EGFR CAV1 HNF1A VIPR1 NHERF1 PLAG1 ADORA2A CRHR1 RGS18 SMAD1 EP300 GNAI2 SS18 CAV3 ADCY1 PTPRU
CGA CREBBP APC FUS NCOR2 CSNK2A2 FOS GNAS THRA LHB PPP2CA PRKACA TSHR AKAP13 ARNT PTPRK PTGIR CXCR2 SSX1 GTF2B RELA GNAQ HNF4A CDX2 HNF1B
CSNK2A1 TFAP2A ARHGEF4 ADRB2 PIK3R1 ADCY2 NFKB1 GIPC1 BUB1
